Atypical protein kinase c subfamily (APKC)
Drosophila melanogaster, FlyBase gene groups

Identifier: FBgg0001990
Parent terms: subgroup of Protein kinase c family (PKC)

Members (1):
- aPKC (atypical protein kinase C)
